Organism: Saccharomyces cerevisiae
Source: YeastEnrichr library PPI Hubs BioGRID 2018
Set type: interaction partners of the named gene

Genes (56):
MED4, SPT20, RNQ1, VAM6, BMS1, MED11, SSN8, SSB1, KIN28, PGD1, PEX19, CCR4, TUP1, MED1, DHH1, SLC1, clpB, SRB2, SRB7, RPB5, SSN3, MMS22, SCL1, RPO26, SRB4,
HHF2, SRB5, HHF1, TAF14, RCK1, SSA2, RPB4, RPO21, MED2, NUT2, SRB6, HHT2, RPB7, SIN4, MED8, SRB8, CSE2, YMR1, ISW1, SSN2, RPB2, MED7, SUA7, NUT1, SPT21,
SOH1, GAL11, ROX3, HHT1, RPB3, MED6

Gene list: RGR1
